# Pro isomerase

Organism: Saccharomyces cerevisiae
Source: YeastEnrichr library Pfam Domains 2019
Set type: genes whose proteins contain a domain or belong to a family

Genes (9):
CPR5, CPR8, CPR6, CPR3, CPR2, CPR7, CWC27, CPR1, CPR4
